LCN1
Homo sapiens, Harmonizome dataset NURSA Protein-Protein Interactions

lipocalin 1. This gene encodes a member of the lipocalin family of small secretory proteins. Lipocalins are extracellular transport proteins that bind to a variety of hydrophobic ligands. The encoded protein is the primary lipid binding protein in tears and is overproduced in response to multiple stimuli including infection and stress. The encoded protein may be a marker for chromosome aneuploidy as well as an autoantigen in Sjogren's syndrome. Alternatively spliced transcript variants encoding multiple isoforms have been observed for this gene, and two pseudogenes of this gene are also located on the long arm of chromosome 9. [provided by RefSeq, Nov 2011] (NCBI Entrez Gene Database, 3933)

Link: http://www.ncbi.nlm.nih.gov/gene/3933
Set type: interacting protein
Association: protein-protein associations by co-occurrence of proteins in complexes recovered using IP-MS
Measurement: protein complex by immuno-precipitation followed by mass spectrometry

Genes (8):
- LYZ (lysozyme)
- EEF1B2 (eukaryotic translation elongation factor 1 beta 2)
- LTF (lactotransferrin)
- LACRT (lacritin)
- RAD51 (RAD51 recombinase)
- MYL12B (myosin light chain 12B)
- SCGB1D1 (secretoglobin family 1D member 1)
- ATP5F1B (ATP synthase F1 subunit beta)
